GO term: cyclin D3-CDK6 complex
Species: Rattus norvegicus
Database: Gene Ontology annotations
Description: A protein complex consisting of cyclin D3 and cyclin-dependent kinase 6 (CDK6). Cyclins are characterized by periodicity in protein abundance throughout the cell cycle. Cyclin-dependent kinases represent a family of serine/threonine protein kinases that become active upon binding to a cyclin regulatory partner.
Identifier: GO:0097133
Parent terms: is a cyclin-dependent protein kinase holoenzyme complex
Aspect: cellular component
Evidence codes: IEA electronic annotation; ISO sequence orthology

Genes annotated directly (2):
- Ccnd3 (cyclin D3): part of, ISO
- Cdk6 (cyclin-dependent kinase 6): part of, IEA; ISO
